Compound: PD169460
Species: Homo sapiens
Database: Probes & Drugs

Targets (19):
- PSMA1 (proteasome 20S subunit alpha 1): biochemical pActivity 6.11
- PSMA2 (proteasome 20S subunit alpha 2): biochemical pActivity 6.11
- PSMA3 (proteasome 20S subunit alpha 3): biochemical pActivity 6.11
- PSMA4 (proteasome 20S subunit alpha 4): biochemical pActivity 6.11
- PSMA5 (proteasome 20S subunit alpha 5): biochemical pActivity 6.11
- PSMA6 (proteasome 20S subunit alpha 6): biochemical pActivity 6.11
- PSMA7 (proteasome 20S subunit alpha 7): biochemical pActivity 6.11
- PSMA8 (proteasome 20S subunit alpha 8): biochemical pActivity 6.11
- PSMB1 (proteasome 20S subunit beta 1): biochemical pActivity 6.11
- PSMB10 (proteasome 20S subunit beta 10): biochemical pActivity 6.11
- PSMB11 (proteasome subunit beta 11): biochemical pActivity 6.11
- PSMB2 (proteasome 20S subunit beta 2): biochemical pActivity 6.11
- PSMB3 (proteasome 20S subunit beta 3): biochemical pActivity 6.11
- PSMB4 (proteasome 20S subunit beta 4): biochemical pActivity 6.11
- PSMB5 (proteasome 20S subunit beta 5): biochemical pActivity 6.11
- PSMB6 (proteasome 20S subunit beta 6): biochemical pActivity 6.11
- PSMB7 (proteasome 20S subunit beta 7): biochemical pActivity 6.11
- PSMB8 (proteasome 20S subunit beta 8): biochemical pActivity 6.11
- PSMB9 (proteasome 20S subunit beta 9): biochemical pActivity 6.11
